# protein import into peroxisome matrix, receptor recycling

Organism: Drosophila melanogaster
Source: Gene Ontology annotations
Aspect: biological process
Evidence codes: ISS sequence or structural similarity; NAS non-traceable author statement

The process in which peroxisome targeting sequence receptors dissociates from cargo proteins and are returned to the cytosol.

Genes annotated directly (5):
- Pex1 (Peroxin 1): involved in, NAS PMID:22758915; ISS
- Pex10 (Peroxin 10): involved in, ISS
- Pex12 (Peroxin 12): involved in, ISS
- Pex2 (Peroxin 2): involved in, ISS
- Pex6 (Peroxin 6): involved in, NAS PMID:22758915; ISS

Complexes and other annotated entities (1):
- Peroxisomal receptor export module complex: involved in, NAS PMID:22758915

Identifier: GO:0016562
Synonyms: peroxisome matrix protein import, receptor recycling; protein transport into peroxisome matrix, receptor recycling; receptor recycling during peroxisome matrix protein import; receptor recycling during protein import into peroxisome matrix; receptor recycling during protein transport into peroxisome matrix
Parent terms: is a receptor recycling; part of protein import into peroxisome matrix
